GO term: monoatomic ion-gated channel activity
Species: Rattus norvegicus
Database: Gene Ontology annotations
Description: Enables the transmembrane transfer of a solute by a channel that opens in response to a specific ion stimulus.
Identifier: GO:0022839
Synonyms: monoatomic ion gated channel activity
Parent terms: is a ligand-gated channel activity
Child terms with annotated genes: calcium-activated cation channel activity (26); intracellular sodium-activated potassium channel activity (2); chloride-activated potassium channel activity (2)
Aspect: molecular function
Evidence codes: ISO sequence orthology

Genes annotated directly (3):
- Asic1 (acid sensing ion channel subunit 1): enables, ISO
- Asic2 (acid sensing ion channel subunit 2): enables, ISO
- Asic3 (acid sensing ion channel subunit 3): enables, ISO

Further genes annotated to more specific terms (28):
- Ano6 (anoctamin 6)
- Ano10 (anoctamin 10)
- Kcnmb1 (potassium calcium-activated channel subfamily M regulatory beta subunit 1)
- Calhm1 (calcium homeostasis modulator 1)
- Kcnn2 (potassium calcium-activated channel subfamily N member 2)
- Trpm5 (transient receptor potential cation channel, subfamily M, member 5)
- Kcnmb4 (potassium calcium-activated channel subfamily M regulatory beta subunit 4)
- Kcnma1 (potassium calcium-activated channel subfamily M alpha 1)
- Catsper4 (cation channel, sperm associated 4)
- Tmem63c (transmembrane protein 63c)
- Catsper2 (cation channel, sperm associated 2)
- Catsper1 (cation channel, sperm associated 1)
- Kcnmb2 (potassium calcium-activated channel subfamily M regulatory beta subunit 2)
- Pkd2l1 (polycystin 2 like 1, transient receptor potential cation channel)
- Kcnt2 (potassium sodium-activated channel subfamily T member 2)
- Kcnk18 (potassium two pore domain channel subfamily K member 18)
- Kcnn3 (potassium calcium-activated channel subfamily N member 3)
- Kcnmb3 (potassium calcium-activated channel subfamily M regulatory beta subunit 3)
- Pkd1l3 (polycystin 1 like 3, transient receptor potential channel interacting)
- Tmem63a (transmembrane protein 63a)
- Trpm4 (transient receptor potential cation channel, subfamily M, member 4)
- Tmem63b (transmembrane protein 63B)
- Trpv6 (transient receptor potential cation channel, subfamily V, member 6)
- Kcnn1 (potassium calcium-activated channel subfamily N member 1)
- Kcnt1 (potassium sodium-activated channel subfamily T member 1)
- Trpc3 (transient receptor potential cation channel, subfamily C, member 3)
- Kcnn4 (potassium calcium-activated channel subfamily N member 4)
- Ano1 (anoctamin 1)
